Organism: Danio rerio
Source: Alliance of Genome Resources curated wild-type expression
Aspect: zebrafish anatomy

Genes expressed here (7):
- kiss1ra (KISS1 receptor a): (Adult, immunohistochemistry) PMID:31471710
- chata (choline O-acetyltransferase a): (Adult, RNA in situ) PMID:17941721
- septin5b (septin 5b): (Adult, RNA in situ) PMID:28261064
- septin3 (septin 3): (Adult, RNA in situ) PMID:28261064
- septin8a (septin 8a): (Adult, RNA in situ) PMID:28414113
- pcdh19 (protocadherin 19): (Adult, RNA in situ) PMID:25612302
- septin5a (septin 5a): (Adult, RNA in situ) PMID:28261064

Structure: lateral lemniscus nucleus
Identifier: ZFA:0000380
Synonyms: lateral lemniscus nuclei
Parent terms: is a tegmental nucleus; part of tegmentum
